GO term: nicotinate-nucleotide adenylyltransferase activity
Species: Saccharomyces cerevisiae S288C
Database: Gene Ontology annotations
Description: Catalysis of the reaction: nicotinate beta-D-ribonucleotide + ATP + H+ = deamido-NAD+ + diphosphate.
Identifier: GO:0004515
Synonyms: ATP:nicotinate-nucleotide adenylyltransferase activity
Parent terms: is a adenylyltransferase activity
Aspect: molecular function
Evidence codes: IBA biological aspect of ancestor; IEA electronic annotation; RCA reviewed computational analysis

Genes annotated directly (2):
- NMA2 (nicotinamide-nucleotide adenylyltransferase NMA2): enables, IEA; IBA; RCA (occurs in cytosol; has input hydron; has input ATP(4-); has input nicotinate D-ribonucleotide(2-); has output diphosphoric acid); RCA (part of NAD+ biosynthetic process; occurs in cytosol; has input hydron; has input ATP(4-); has input nicotinate D-ribonucleotide(2-)); 2 more
- NMA1 (nicotinamide-nucleotide adenylyltransferase NMA1): enables, IEA; IBA; RCA (part of NAD+ biosynthetic process; occurs in cytosol; has input hydron; has input ATP(4-); has input nicotinate D-ribonucleotide(2-)); RCA (part of NAD+ biosynthetic process via the salvage pathway; occurs in cytosol; has input hydron; has input ATP(4-); has input nicotinate D-ribonucleotide(2-)); 1 more
